Organism: Caenorhabditis elegans
Source: Alliance of Genome Resources disease annotations
Evidence codes: IEA electronic annotation

Associated genes (2):
- myrf-1 (Myelin regulatory factor homolog 1, N-terminal): implicated via orthology, IEA based on MYRF (Hsa)
- myrf-2 (Myelin regulatory factor homolog 2, N-terminal): implicated via orthology, IEA based on MYRF (Hsa)

Further genes annotated to more specific terms (5):
chin-1, dbl-1, maf-1, pes-1, sem-4

Disease: hyperopia
A refractive error that is characterized by rays of light entering the eye parallel to the optic axis are brought to a focus behind the retina, as a result of the eyeball being too short from front to back.
Identifier: DOID:9834
Synonyms: far-sightedness; farsightedness; hypermetropia
Parent terms: is a refractive error
Child terms with annotated genes: strabismus (5)
